microRNA set: uracil DNA N-glycosylase activity (GO:0004844)
Species: Homo sapiens
Database: miEAA, GO Annotations indirect mature

microRNAs (122):
hsa-miR-16-5p, hsa-miR-484, hsa-miR-6735-5p, hsa-miR-3681-3p, hsa-miR-532-3p, hsa-miR-6787-3p, hsa-miR-29c-3p, hsa-miR-28-5p, hsa-miR-4651, hsa-miR-7110-3p, hsa-miR-6879-5p, hsa-miR-24-3p, hsa-miR-331-5p, hsa-miR-3190-3p, hsa-miR-4515, hsa-miR-6079, hsa-miR-320a-3p, hsa-miR-4646-5p, hsa-miR-4436b-3p, hsa-miR-3148, hsa-miR-100-5p, hsa-miR-1197, hsa-miR-6834-5p, hsa-miR-6848-5p, hsa-miR-4639-3p,
hsa-miR-204-3p, hsa-miR-142-5p, hsa-miR-520h, hsa-miR-493-5p, hsa-miR-20a-3p, hsa-miR-451b, hsa-miR-5011-5p, hsa-miR-6076, hsa-miR-6734-5p, hsa-miR-3671, hsa-miR-608, hsa-miR-215-5p, hsa-miR-17-5p, hsa-miR-129-2-3p, hsa-miR-192-5p, hsa-miR-1245a, hsa-miR-6733-5p, hsa-miR-3609, hsa-miR-29a-3p, hsa-miR-216a-3p, hsa-miR-4278, hsa-miR-4632-5p, hsa-miR-6507-3p, hsa-miR-6739-5p, hsa-miR-3169,
hsa-miR-423-5p, hsa-miR-1915-3p, hsa-miR-3155b, hsa-miR-6890-3p, hsa-miR-6835-3p, hsa-miR-4422, hsa-miR-3646, hsa-miR-6797-3p, hsa-miR-2116-3p, hsa-miR-4693-3p, hsa-miR-3155a, hsa-miR-6789-5p, hsa-miR-3184-3p, hsa-miR-4713-5p, hsa-miR-3153, hsa-miR-597-5p, hsa-miR-3184-5p, hsa-miR-26a-5p, hsa-miR-1293, hsa-miR-27a-5p, hsa-miR-150-5p, hsa-miR-4678, hsa-miR-3682-5p, hsa-miR-190a-3p, hsa-miR-125a-5p,
hsa-miR-5590-3p, hsa-miR-8062, hsa-miR-8078, hsa-miR-671-5p, hsa-miR-1277-5p, hsa-miR-4686, hsa-miR-1207-3p, hsa-miR-4668-5p, hsa-miR-1226-5p, hsa-miR-199a-5p, hsa-miR-6846-5p, hsa-miR-2909, hsa-miR-5194, hsa-miR-935, hsa-miR-6845-3p, hsa-miR-6782-5p, hsa-miR-185-5p, hsa-miR-8079, hsa-miR-7843-5p, hsa-miR-4483, hsa-miR-6738-5p, hsa-miR-7977, hsa-miR-128-3p, hsa-miR-125b-5p, hsa-miR-98-5p,
hsa-miR-29b-3p, hsa-miR-6805-5p, hsa-miR-1252-3p, hsa-miR-34c-5p, hsa-miR-6828-5p, hsa-miR-4726-3p, hsa-miR-4712-3p, hsa-miR-520g-3p, hsa-miR-27a-3p, hsa-miR-135a-3p, hsa-miR-766-3p, hsa-miR-1914-3p, hsa-miR-6840-3p, hsa-miR-6824-5p, hsa-miR-27b-3p, hsa-miR-1911-5p, hsa-miR-4761-3p, hsa-miR-99a-5p, hsa-miR-4427, hsa-miR-548ah-5p, hsa-miR-6764-5p, hsa-miR-3973
